GO term: UDP-glucuronate metabolic process
Species: Sus scrofa
Database: Gene Ontology annotations
Description: The chemical reactions and pathways involving UDP-glucuronate, a substance composed of glucuronic acid in glycosidic linkage with uridine diphosphate.
Identifier: GO:0046398
Synonyms: UDP-glucuronate metabolism
Parent terms: is a nucleotide-sugar metabolic process; is a carboxylic acid metabolic process
Child terms with annotated genes: UDP-glucuronate biosynthetic process (1)
Aspect: biological process
Evidence codes: IEA electronic annotation

Genes annotated directly (1):
- CSGALNACT1 (chondroitin sulfate N-acetylgalactosaminyltransferase 1): involved in, IEA

Further genes annotated to more specific terms (1):
- UGDH (UDP-glucose 6-dehydrogenase)
